Organism: Rattus norvegicus
Source: Rat Genome Database disease ontology annotations
Evidence codes: ISO sequence orthology

Genes annotated directly (3):
- Sdha (succinate dehydrogenase complex flavoprotein subunit A): ISO from CTD; ISO from ClinVar PMID:10746566
- Sdhaf1 (succinate dehydrogenase complex assembly factor 1): ISO from ClinVar PMID:25741868
- Sdhd (succinate dehydrogenase complex subunit D): ISO from ClinVar PMID:17102085

Further genes annotated to more specific terms (1):
Sdhb

Disease: mitochondrial complex II deficiency
A mitochondrial metabolism disease characterized by a highly variable phenotype. Some patients have multisystem involvement of the brain, heart, muscle, liver, and kidneys resulting in death in infancy, whereas others have only isolated cardiac or muscle involvement with onset in adulthood and normal cognition. It has material basis in homozygous or compound heterozygous mutation in the nuclear-encoded SDHA gene on chromosome 5p, the nuclear-encoded SDHAF1 gene on chromosome 19q, or the nuclear-encoded SDHD gene on chromosome 11q23.
Identifier: DOID:0060537
Synonyms: isolated mitochondrial respiratory chain complex II deficiency; isolated succinate-coenzyme Q reductase deficiency; isolated succinate-CoQ reductase deficiency; isolated succinate-ubiquinone reductase deficiency; succinate CoQ reductase deficiency
Parent terms: is a mitochondrial metabolism disease
Child terms with annotated genes: Mitochondrial Complex II Deficiency Nuclear Type 3 (1); Mitochondrial Complex II Deficiency Nuclear Type 1 (3); Mitochondrial Complex II Deficiency Nuclear Type 4 (1); Mitochondrial Complex II Deficiency Nuclear Type 2 (1)
